LINC02480
Homo sapiens, Enrichr library lncHUB lncRNA Co-Expression

Set type: genes whose expression correlates most with the named gene across public RNA-seq samples
Resource: https://amp.pharm.mssm.edu/lnchub/

Genes (100):
PDF NDUFB10 EPPIN NDUFA2 SMCP SEPTIN12 ADAM30 SLC22A11 PDHA2 CCT8L2 ODF1 PRM1 SCP2D1 POM121L12 NIT2 ACTL9 BBOX1 H1-7 TINAG SPATA4 PRM2 GPX4 ACSBG2 PRR30 TKTL2
CETN1 CEMP1 TEX44 SLC17A3 PPP3R2 TSSK1B DYDC1 BFSP2 HMGB4 CMTM2 SLC22A5 ZNRF4 C16orf82 FSCB CATSPERZ TEX38 ANKRD7 GK2 C16orf78 GARIN3 MCRIP2 RNF151 C10orf62 TNP2 IRGC
IQCF2 FAHD1 TMCO5A GGTLC2 COQ9 BPIFA3 CCDC70 OR4A15 ACTL7A DNAJB8 RBP5 TEX51 HOGA1 SPEM2 C1orf185 ZPBP BOD1L2 SUN5 SPPL2C TPD52L3 PGK2 COX4I1 IQCF3 PRM3 SPATA16
CYLC2 TSACC EPPIN-WFDC6 LELP1 AIFM1 UBQLN3 ACTL7B P3R3URF SPATA19 C10orf53 KIF2B FAM24A SPATA18 CAPZA3 SPEM1 SPATA3 SSMEM1 PHF7 OCIAD2 SAXO1 SLC47A1 ACTRT2 CIMIP4 CCDC54 CCDC42
